Organism: Homo sapiens
Source: TFLink, small- and large-scale evidence (part 1 of 3)

Targets (9172):
A1BG A2M AAAS AADAT AAK1 AAMDC AAR2 AARS1 AARS2 AASS ABAT ABCA1 ABCA2 ABCA3 ABCA4 ABCA5 ABCA7 ABCB10 ABCB6 ABCB8 ABCB9 ABCC1 ABCC10 ABCC4 ABCC6
ABCD2 ABCD3 ABCD4 ABCF1 ABCF3 ABCG1 ABCG2 ABHD11 ABHD12 ABHD13 ABHD14A ABHD14A-ACY1 ABHD14B ABHD15 ABHD16A ABHD17A ABHD17B ABHD18 ABHD2 ABHD3 ABHD4 ABHD5 ABHD6 ABHD8 ABI2
ABI3 ABITRAM ABL1 ABL2 ABLIM1 ABLIM3 ABR ABRACL ABRAXAS2 ABT1 ABTB1 ABTB2 ACAA1 ACACA ACAD10 ACAD8 ACAD9 ACADM ACADSB ACADVL ACAP2 ACAP3 ACAT1 ACBD3 ACBD4
ACBD5 ACBD6 ACE ACE2 ACER2 ACER3 ACHE ACIN1 ACKR2 ACLY ACO1 ACOD1 ACOT1 ACOT13 ACOT2 ACOT7 ACOT8 ACOX1 ACOX2 ACOX3 ACOXL ACP1 ACP2 ACP3 ACP5
ACP6 ACRBP ACSF2 ACSF3 ACSL1 ACSL3 ACSL4 ACSL5 ACSM1 ACSM3 ACSS2 ACSS3 ACTB ACTG1 ACTL6A ACTN1 ACTN4 ACTR10 ACTR1B ACTR3 ACTR5 ACTR6 ACTR8 ACVR1 ACVR2A
ACY1 ACY3 ACYP1 ACYP2 ADA ADAM10 ADAM11 ADAM15 ADAM17 ADAM22 ADAM23 ADAM28 ADAM9 ADAMTS1 ADAMTS10 ADAMTS5 ADAMTS6 ADAMTSL4 ADAMTSL5 ADAP1 ADAP2 ADAR ADARB1 ADARB2 ADAT2
ADAT3 ADCK2 ADCK5 ADCY10 ADCY3 ADCY4 ADCY7 ADD3 ADGRA2 ADGRA3 ADGRB2 ADGRE2 ADGRE3 ADGRE5 ADGRF2P ADGRG1 ADGRG3 ADGRG5 ADGRG6 ADGRG7 ADGRL1 ADGRV1 ADH4 ADH5 ADHFE1
ADI1 ADIPOR2 ADISSP ADK ADM ADNP ADNP2 ADO ADORA2A ADORA3 ADPGK ADPRHL1 ADPRM ADPRS ADRA1B ADRA1D ADRA2B ADRA2C ADRB1 ADRM1 ADSL ADSS1 ADSS2 AEBP2 AEN
AFDN AFF1 AFF2 AFF4 AFG1L AFG2A AFG3L2 AFMID AFTPH AGA AGAP1 AGAP2 AGAP3 AGBL3 AGBL5 AGFG1 AGFG2 AGGF1 AGK AGL AGMAT AGO1 AGO2 AGO3 AGPAT1
AGPAT3 AGPAT4 AGPS AGRN AGT AGTPBP1 AGXT AHCTF1 AHCY AHCYL1 AHCYL2 AHDC1 AHI1 AHNAK AHSA2P AHSG AIF1 AIFM2 AIG1 AIM2 AIMP2 AIP AIRIM AJUBA AK2
AK3 AK4 AK6 AK7 AKAIN1 AKAP1 AKAP13 AKAP17A AKAP3 AKAP7 AKAP8 AKAP8L AKAP9 AKIP1 AKIRIN1 AKIRIN2 AKNA AKNAD1 AKR1A1 AKR7A2 AKT1 AKT2 AKT3 AKTIP ALAD
ALAS1 ALCAM ALDH1A2 ALDH1L1 ALDH1L2 ALDH3A1 ALDH3A2 ALDH3B1 ALDH5A1 ALDH7A1 ALDOA ALG1 ALG10 ALG10B ALG11 ALG14 ALG2 ALG3 ALG5 ALG8 ALG9 ALKBH2 ALKBH3 ALKBH4 ALKBH5
ALKBH7 ALMS1 ALOX12 ALOX12B ALOX5AP ALPK1 ALPK2 ALPL ALYREF AMBP AMBRA1 AMD1 AMDHD1 AMDHD2 AMFR AMIGO2 AMMECR1L AMN AMN1 AMOTL1 AMPD2 AMPD3 AMZ2 ANAPC11 ANAPC13
ANAPC15 ANAPC16 ANAPC2 ANAPC4 ANAPC5 ANG ANGEL1 ANGEL2 ANGPTL6 ANGPTL8 ANK2 ANKAR ANKH ANKIB1 ANKLE2 ANKMY1 ANKMY2 ANKRD1 ANKRD10 ANKRD11 ANKRD12 ANKRD13A ANKRD13B ANKRD13D ANKRD17
ANKRD18A ANKRD2 ANKRD20A4P ANKRD22 ANKRD23 ANKRD24 ANKRD28 ANKRD31 ANKRD36 ANKRD36B ANKRD37 ANKRD39 ANKRD40 ANKRD42 ANKRD44 ANKRD46 ANKRD50 ANKRD52 ANKRD53 ANKRD54 ANKRD55 ANKRD6 ANKRD63 ANKS1A ANKS1B
ANKS3 ANKS4B ANKS6 ANKZF1 ANLN ANO10 ANO3 ANO5 ANO6 ANO8 ANP32A ANP32B ANP32E ANPEP ANTKMT ANTXR1 ANXA2 ANXA2R ANXA4 ANXA5 ANXA6 ANXA7 ANXA9 AOAH AOC1
AOPEP AP1B1 AP1G1 AP1M1 AP1M2 AP1S1 AP1S3 AP2A1 AP2A2 AP2B1 AP2M1 AP2S1 AP3B1 AP3B2 AP3D1 AP3M1 AP3M2 AP3S2 AP4B1 AP4E1 AP4M1 AP5B1 AP5M1 AP5S1 AP5Z1
APBA3 APBB1 APBB1IP APBB2 APC2 APELA APH1B API5 APIP APLF APLP1 APLP2 APMAP APOA1 APOA5 APOB APOBEC3B APOBEC3D APOBEC3G APOBEC3H APOBR APOC2 APOC3 APOC4 APOE
APOL2 APOL6 APOLD1 APOM APOO APOOL APP APPBP2 APPL1 APPL2 APTX AQP3 AQP6 ARAP1 ARAP2 ARAP3 ARB2A AREL1 ARF1 ARF3 ARF4 ARF5 ARF6 ARFGAP1 ARFGAP2
ARFGEF1 ARFGEF2 ARFGEF3 ARFIP1 ARFIP2 ARFRP1 ARHGAP1 ARHGAP10 ARHGAP11A ARHGAP11B ARHGAP15 ARHGAP17 ARHGAP18 ARHGAP22 ARHGAP24 ARHGAP25 ARHGAP26 ARHGAP27 ARHGAP30 ARHGAP32 ARHGAP33 ARHGAP4 ARHGAP40 ARHGAP42 ARHGAP44
ARHGAP45 ARHGAP5 ARHGAP9 ARHGDIA ARHGDIB ARHGEF1 ARHGEF11 ARHGEF16 ARHGEF17 ARHGEF19 ARHGEF2 ARHGEF26 ARHGEF37 ARHGEF39 ARHGEF40 ARHGEF6 ARHGEF7 ARID1A ARID1B ARID2 ARID3B ARID4A ARID4B ARID5A ARID5B
ARIH1 ARIH2 ARIH2OS ARK2C ARK2N ARL1 ARL11 ARL14EP ARL14EPL ARL15 ARL16 ARL2 ARL2-SNX15 ARL2BP ARL3 ARL4A ARL4D ARL5A ARL5C ARL6IP1 ARL6IP4 ARL6IP5 ARL8A ARL8B ARMC1
ARMC10 ARMC2 ARMC5 ARMC6 ARMC7 ARMC8 ARMC9 ARMCX5 ARMH1 ARMH3 ARMH4 ARNT ARPC2 ARPC3 ARPC4 ARPC4-TTLL3 ARPC5 ARPC5L ARPP19 ARPP21 ARRB1 ARRB2 ARRDC1 ARRDC2 ARRDC3
ARSA ARSB ARSD ARSF ARSG ARSL ASAH1 ASAH2B ASAP2 ASB1 ASB2 ASB3 ASB6 ASB9 ASCC1 ASCC2 ASCC3 ASDURF ASF1A ASF1B ASGR1 ASGR2 ASH1L ASH2L ASIC1
ASIC4 ASL ASMTL ASNS ASNSD1 ASPHD1 ASPNAT ASPSCR1 ASS1 ASTE1 ASXL1 ASXL2 ATAD1 ATAD2 ATAD2B ATAD3A ATAD3B ATAD5 ATAT1 ATE1 ATF1 ATF2 ATF3 ATF4 ATF5
ATF6 ATF6B ATF7 ATF7-NPFF ATF7IP ATF7IP2 ATG10 ATG101 ATG13 ATG14 ATG16L1 ATG16L2 ATG3 ATG4B ATG4C ATG4D ATG5 ATG7 ATG9A ATIC ATL1 ATL2 ATL3 ATM ATMIN
ATN1 ATOH8 ATOSA ATOSB ATOX1 ATP10D ATP11A ATP11B ATP13A2 ATP13A3 ATP13A4 ATP1A1 ATP1A4 ATP1B1 ATP1B3 ATP23 ATP2A3 ATP2B1 ATP2B4 ATP2C1 ATP5F1A ATP5F1B ATP5F1D ATP5F1E ATP5MC2
ATP5MC3 ATP5ME ATP5MJ ATP5MK ATP5PD ATP5PF ATP6AP1 ATP6V0A1 ATP6V0A2 ATP6V0B ATP6V0D1 ATP6V0E1 ATP6V1A ATP6V1B2 ATP6V1C1 ATP6V1E1 ATP6V1E2 ATP6V1G2 ATP6V1G2-DDX39B ATP6V1H ATP7A ATP7B ATP8A1 ATP8B2 ATP8B3
ATP8B4 ATP9A ATP9B ATPAF1 ATPAF2 ATPSCKMT ATR ATRIP ATRN ATRX ATXN1 ATXN10 ATXN1L ATXN2 ATXN2L ATXN3 ATXN7 ATXN7L1 ATXN7L2 ATXN7L3 ATXN7L3B AUH AUNIP AURKA AURKAIP1
AURKB AUTS2 AVEN AVIL AVL9 AVPI1 AVPR1B AXIN1 AXIN2 AXL AZGP1 AZI2 AZIN1 AZU1 B2M B3GALNT2 B3GALT4 B3GALT6 B3GAT3 B3GLCT B3GNT2 B3GNT5 B3GNT8 B4GALNT1 B4GALT1
B4GALT2 B4GALT3 B4GALT4 B4GALT5 B4GALT6 B4GALT7 B4GAT1 B9D1 BAALC BABAM2 BACE1 BACH1 BACH2 BAG2 BAG3 BAG5 BAG6 BAHCC1 BAIAP2 BAIAP2L1 BAK1 BAMBI BANF1 BANK1 BAP1
BAP18 BARD1 BARHL1 BASP1 BATF2 BATF3 BAX BAZ1A BAZ1B BAZ2A BAZ2B BBC3 BBIP1 BBLN BBOF1 BBOX1 BBS1 BBS10 BBS12 BBS4 BBS5 BBS7 BBX BCAM BCAP29
BCAR1 BCAR3 BCAS4 BCAT1 BCAT2 BCDIN3D BCKDHA BCKDHB BCKDK BCL10 BCL11A BCL11B BCL2 BCL2A1 BCL2L1 BCL2L11 BCL2L13 BCL2L2 BCL3 BCL6 BCL6B BCL7A BCL7B BCL9 BCL9L
BCOR BCORL1 BCR BCS1L BDH1 BDH2 BDNF BECN1 BEGAIN BEND3 BEND6 BEST1 BEST3 BEX1 BFAR BFSP1 BHLHA15 BHLHE40 BHLHE41 BICD1 BICD2 BICDL1 BICRA BICRAL BID
BIN1 BIN2 BIN3 BIRC2 BIRC3 BIRC5 BIVM BLACE BLCAP BLM BLMH BLOC1S1 BLOC1S2 BLOC1S4 BLOC1S6 BLTP3A BMAL1 BMAL2 BMERB1 BMF BMI1 BMP1 BMP2K BMP8B BMPR1B
BMPR2 BMS1 BNC2 BNIP1 BNIP2 BNIP3L BOD1 BOD1L1 BOLA1 BOLA3 BORA BORCS5 BORCS7 BORCS7-ASMT BORCS8 BPHL BPI BPIFB2 BPNT2 BPTF BRAF BRAP BRAT1 BRCA2 BRCC3
BRD1 BRD10 BRD2 BRD3 BRD3OS BRD4 BRD7 BRD9 BRF1 BRF2 BRI3 BRI3BP BRIP1 BRIX1 BRME1 BRMS1 BRPF1 BRPF3 BRWD1 BRWD3 BSCL2 BSG BSN BST1 BST2
BTAF1 BTBD1 BTBD10 BTBD19 BTBD2 BTBD3 BTBD7 BTC BTF3L4 BTG1 BTG2 BTG3 BTK BTN2A2 BUD13 BUD23 BUD31 BYSL BZW1 BZW2 C10orf143 C10orf55 C11orf21 C11orf24 C11orf52
C11orf68 C11orf71 C11orf96 C11orf97 C12orf57 C12orf76 C14orf93 C15orf40 C15orf61 C15orf62 C16orf46 C16orf54 C16orf95 C17orf113 C17orf58 C17orf75 C18orf21 C18orf32 C18orf54 C19orf12 C19orf25 C19orf38 C19orf47 C19orf48P C19orf53
C1D C1GALT1C1 C1orf105 C1orf122 C1orf159 C1orf162 C1orf174 C1orf21 C1orf35 C1orf52 C1orf53 C1orf74 C1QBP C1QL1 C1QL4 C1QTNF4 C1QTNF6 C1R C1RL C2 C20orf203 C20orf96 C21orf91 C22orf46P C2CD2
C2CD2L C2CD5 C2orf42 C2orf68 C2orf69 C2orf72 C2orf76 C2orf92 C3 C3AR1 C3orf38 C3orf52 C3orf80 C3orf86P C4BPB C4orf33 C4orf36 C4orf46 C5AR1 C5AR2 C5orf24 C5orf34 C6orf47 C6orf62 C6orf89
C7orf25 C8B C8G C8orf33 C8orf44 C9orf40 C9orf43 C9orf72 C9orf78 C9orf85 CA2 CA5A CAAP1 CAB39 CAB39L CABIN1 CABLES1 CABLES2 CACFD1 CACNA1C CACNA1D CACNA2D4 CACNB1 CACNB3 CACUL1
CACYBP CAD CADM1 CADM2 CAGE1 CALB2 CALCOCO2 CALM1 CALM2 CALM3 CALR CAMK1D CAMK2D CAMK2G CAMK2N2 CAMKK2 CAMKMT CAMP CAMSAP1 CAMSAP2 CAMSAP3 CAMTA1 CAMTA2 CAND1 CANX
CAP1 CAP2 CAPG CAPN10 CAPN14 CAPN15 CAPN5 CAPN7 CAPNS1 CAPRIN1 CAPRIN2 CAPS2 CAPZA1 CAPZA2 CAPZB CARD10 CARD19 CARD8 CARD9 CARF CARHSP1 CARINH CARM1 CARMIL1 CARMIL2
CARNMT1 CARS1 CARS2 CASC3 CASD1 CASK CASKIN1 CASKIN2 CASP1 CASP10 CASP2 CASP3 CASP4 CASP6 CASP7 CASP8 CASP9 CASS4 CAST CASTOR1 CASTOR2 CASZ1 CAT CATIP CATSPER1
CATSPERD CATSPERG CATSPERQ CBFA2T2 CBFA2T3 CBFB CBL CBLL1 CBLN3 CBR4 CBX1 CBX2 CBX3 CBX4 CBX5 CBX7 CBX8 CC2D1A CCAR2 CCDC102A CCDC102B CCDC106 CCDC107 CCDC110 CCDC117
CCDC12 CCDC121 CCDC122 CCDC124 CCDC125 CCDC13 CCDC134 CCDC137 CCDC138 CCDC14 CCDC148 CCDC149 CCDC15 CCDC157 CCDC159 CCDC169 CCDC18 CCDC192 CCDC22 CCDC24 CCDC28A CCDC28A-AS1 CCDC3 CCDC30 CCDC34
CCDC38 CCDC42 CCDC43 CCDC47 CCDC51 CCDC57 CCDC59 CCDC6 CCDC62 CCDC66 CCDC68 CCDC69 CCDC7 CCDC71 CCDC71L CCDC74A CCDC74B CCDC77 CCDC78 CCDC83 CCDC85C CCDC86 CCDC88A CCDC88B CCDC88C
CCDC9 CCDC92 CCDC93 CCDC97 CCDC9B CCL15 CCL15-CCL14 CCL16 CCL20 CCL22 CCL24 CCL3 CCL3L1 CCL4 CCL4L1 CCL5 CCM2 CCN1 CCN2 CCNA1 CCNB2 CCNB3 CCNC CCND1 CCND2
CCND3 CCNDBP1 CCNE1 CCNG2 CCNH CCNI CCNJ CCNJL CCNK CCNL1 CCNL2 CCNT2 CCP110 CCPG1 CCR2 CCR3 CCR7 CCS CCSAP CCSER1 CCSER2 CCT4 CCT5 CCT6B CCT7
CCZ1 CCZ1B CD151 CD163 CD164 CD244 CD248 CD274 CD2BP2 CD300A CD300LB CD300LD CD300LF CD300LG CD33 CD4 CD44 CD47 CD48 CD53 CD55 CD58 CD63 CD68 CD69
CD72 CD82 CD83 CD86 CD8A CDADC1 CDC14A CDC14B CDC16 CDC20B CDC25B CDC25C CDC37 CDC37L1 CDC42 CDC42BPA CDC42BPG CDC42EP3 CDC42EP4 CDC42SE1 CDC42SE2 CDC45 CDC50A CDC6 CDC7
CDC73 CDCA2 CDCA4 CDCA5 CDCA7 CDCA7L CDCP2 CDH24 CDH26 CDHR2 CDHR3 CDHR5 CDIP1 CDIPT CDK11A CDK11B CDK12 CDK13 CDK14 CDK17 CDK19 CDK2AP1 CDK3 CDK4 CDK5
CDK5RAP1 CDK5RAP2 CDK5RAP3 CDK6 CDK7 CDK9 CDKAL1 CDKL1 CDKL3 CDKN1B CDKN2A CDKN2AIP CDKN2B CDKN2C CDKN2D CDON CDR2 CDS2 CDT1 CDV3 CDX2 CDYL CDYL2 CEACAM1 CEACAM3
CEACAM7 CEBPA CEBPB CEBPD CEBPE CEBPG CECR2 CELA2B CELF1 CELF2 CELF5 CELSR1 CELSR2 CELSR3 CEMIP CEMIP2 CENPB CENPBD1P CENPC CENPF CENPM CENPN CENPO CENPP CENPQ
CENPS CENPS-CORT CENPT CENPU CENPV CENPW CENPX CEP104 CEP112 CEP120 CEP126 CEP135 CEP162 CEP164 CEP170 CEP192 CEP250 CEP350 CEP41 CEP43 CEP57 CEP57L1 CEP63 CEP70 CEP76
CEP78 CEP85 CEP89 CEP95 CEPT1 CERCAM CERS2 CERS4 CERS5 CES2 CES3 CETN2 CETN3 CFAP119 CFAP157 CFAP184 CFAP20 CFAP206 CFAP210 CFAP251 CFAP263 CFAP276 CFAP36 CFAP410 CFAP52
CFAP53 CFAP54 CFAP57 CFAP58 CFAP68 CFAP73 CFAP74 CFAP90 CFAP97 CFAP97D1 CFAP99 CFB CFD CFDP1 CFH CFL1 CFL2 CFLAR CFP CGAS CGB7 CGGBP1 CGN CGRRF1 CHAC1
CHAF1A CHAMP1 CHCHD1 CHCHD10 CHCHD5 CHCHD6 CHCHD7 CHCT1 CHD1 CHD1L CHD2 CHD3 CHD4 CHD6 CHD7 CHD8 CHD9 CHEK1 CHEK2 CHFR CHGB CHI3L1 CHIC2 CHID1 CHIT1
CHKA CHLSN CHML CHMP1B CHMP2A CHMP2B CHMP3 CHMP4B CHMP5 CHMP6 CHN1 CHN2 CHP1 CHPF CHPF2 CHPT1 CHRM3 CHRNA5 CHRNA6 CHST11 CHST12 CHST13 CHST15 CHST2 CHSY1
CHTF8 CHTOP CIAO2A CIAO3 CIAPIN1 CIB1 CIB2 CIC CIDEB CIITA CILK1 CILP CIMAP1B CIMIP2C CIMIP5 CINP CIP2A CIPC CIRBP CIROZ CISD1 CISD2 CISD3 CISH CIT
CITED1 CITED2 CIZ1 CKAP2 CKAP4 CKAP5 CKB CKLF CKLF-CMTM1 CKS1B CKS2 CLASP1 CLASP2 CLASRP CLCF1 CLCN2 CLCN3 CLCN5 CLCN6 CLCN7 CLDN1 CLDN16 CLDN23 CLDN4 CLDN6
CLDN7 CLDND2 CLEC12A CLEC16A CLEC4A CLEC4D CLEC4E CLEC7A CLGN CLHC1 CLIC1 CLIC3 CLIC4 CLINT1 CLIP1 CLK1 CLK2 CLK3 CLK4 CLMB CLN3 CLN5 CLN6 CLN8 CLNS1A
CLOCK CLP1 CLPB CLPTM1 CLPTM1L CLPX CLSTN1 CLSTN3 CLTA CLTB CLTC CLTCL1 CLUH CLUL1 CLYBL CMAS CMC2 CMC4 CMKLR2 CMPK1 CMPK2 CMSS1 CMTM3 CMTM4 CMTM6
CMTM8 CMTR1 CMTR2 CNBD2 CNDP2 CNEP1R1 CNGA1 CNGA3 CNGA4 CNIH1 CNIH2 CNIH3 CNKSR3 CNN2 CNN3 CNNM2 CNNM3 CNOT10 CNOT12 CNOT2 CNOT6 CNOT6L CNOT8 CNP CNPPD1
CNR2 CNST CNTLN CNTNAP2 CNTRL CNTROB COA1 COA4 COA5 COA7 COA8 COASY COBLL1 COG1 COG2 COG7 COG8 COIL COL16A1 COL19A1 COL1A1 COL27A1 COL7A1 COL9A2 COL9A3
COLGALT1 COLGALT2 COMMD1 COMMD10 COMMD2 COMMD3 COMMD3-BMI1 COMMD4 COMMD6 COMMD7 COMMD9 COMT COMTD1 COP1 COPA COPB1 COPS2 COPS4 COPS5 COPS6 COPS7A COPS7B COPS8 COPS9 COPZ1
COQ10B COQ2 COQ3 COQ4 COQ5 COQ7 COQ8A COQ8B COQ9 CORO1A CORO1B CORO1C CORO6 CORO7 CORO7-PAM16 COTL1 COX10 COX16 COX18 COX19 COX20 COX4I1 COX5A COX6A1 COX7A2
COX7A2L COX8A COXFA4 COXFA4L2 CP CPAP CPD CPE CPEB2 CPEB3 CPEB4 CPED1 CPLANE2 CPLX2 CPM CPNE1 CPNE2 CPNE3 CPNE4 CPNE5 CPNE8 CPOX CPSF1 CPSF2 CPSF3
CPSF4 CPSF4L CPSF6 CPSF7 CPT1A CPT2 CPTP CPXM1 CRACD CRACDL CRACR2A CRACR2B CRADD CRAMP1 CRAT CRB3 CRBN CRCP CREB3 CREB3L3 CREB5 CREBBP CREBL2 CREBRF CREBZF
CREG1 CRELD1 CREM CRIP1 CRIP2 CRIPAK CRIPTO CRK CRKL CRLF1 CRLF3 CRLS1 CRTC3 CRY2 CRYBB1 CRYBG1 CRYBG3 CRYL1 CRYZ CRYZL1 CS CSF1 CSF1R CSF2RA CSF2RB
CSF3R CSGALNACT2 CSK CSNK1A1 CSNK1D CSNK1E CSNK1G2 CSNK1G3 CSNK2A1 CSNK2A2 CSPP1 CSRNP1 CSRNP2 CSRP1 CST3 CST5 CST7 CSTA CSTB CSTF1 CSTF2 CSTF3 CSTPP1 CT62 CTBP1
CTBP2 CTBS CTCF CTDNEP1 CTDP1 CTDSP1 CTDSP2 CTDSPL CTDSPL2 CTH CTIF CTNNA1 CTNNAL1 CTNNB1 CTNNBIP1 CTNNBL1 CTR9 CTSA CTSB CTSC CTSD CTSE CTSG CTSZ CTTN
CTTNBP2 CTU2 CUEDC1 CUEDC2 CUL1 CUL2 CUL3 CUL4A CUL7 CUL9 CUX1 CUX2 CWC25 CXADR CXCL17 CXCL2 CXCL3 CXCR2 CXCR3 CXCR4 CXorf58 CXXC4 CXXC5 CYB561 CYB561A3
CYB561D1 CYB5D2 CYB5R3 CYB5R4 CYBA CYBC1 CYBRD1 CYGB CYLD CYP11A1 CYP17A1 CYP1A1 CYP20A1 CYP24A1 CYP2A7 CYP2E1 CYP2R1 CYP2U1 CYP46A1 CYP4F12 CYP4F2 CYP4F3 CYP4V2 CYP51A1 CYP8B1
CYREN CYRIB CYSLTR1 CYSRT1 CYSTM1 CYTH1 CYTH2 CYTH4 CYTIP CZIB D2HGDH DAAM1 DAB1 DAB2IP DACH1 DACT3 DAG1 DAGLB DALRD3 DAND5 DAP DAP3 DAPK2 DAPK3 DAXX
DAZAP1 DAZAP2 DBF4 DBF4B DBI DBN1 DBNDD1 DBNDD2 DBNL DBP DCAF11 DCAF12 DCAF13 DCAF16 DCAF4 DCAF5 DCAF6 DCAF7 DCAKD DCBLD1 DCBLD2 DCK DCLK2 DCLRE1B DCLRE1C
DCP1A DCP1B DCPH1 DCTD DCTN1 DCTN5 DCTN6 DCTPP1 DCUN1D1 DCUN1D2 DCUN1D3 DCUN1D4 DCUN1D5 DCXR DDAH1 DDAH2 DDB1 DDB2 DDC DDHD1 DDHD2 DDI2 DDIAS DDIT3 DDIT4
DDN DDX1 DDX18 DDX19A DDX19B DDX21 DDX23 DDX27 DDX31 DDX39B DDX3X DDX42 DDX46 DDX47 DDX5 DDX50 DDX51 DDX55 DDX59 DDX6 DDX60 DEAF1 DECR1 DECR2 DEDD
DEF6 DEF8 DEGS1 DEK DELE1 DENND10 DENND11 DENND1A DENND1B DENND1C DENND2A DENND2B DENND3 DENND4A DENND4B DENND4C DENND5A DENND6A DENND6B DEPDC1 DEPDC4 DEPDC5 DEPP1 DERA DERL2
DERL3 DERPC DESI1 DESI2 DET1 DFFA DFFB DGAT1 DGAT2 DGCR2 DGCR6L DGCR8 DGKA DGKD DGKE DGKG DGKQ DGKZ DGLUCY DGUOK DHDDS DHFR DHODH DHRS1 DHRS11
DHRS12 DHRS13 DHRS3 DHRS4 DHRS4L2 DHRS7 DHRS7B DHRS9 DHRSX DHTKD1 DHX16 DHX30 DHX32 DHX33 DHX34 DHX8 DHX9 DIABLO DIAPH1 DIAPH3 DIDO1 DIP2A DIP2B DIP2C DIPK2A
DIS3L DIS3L2 DISC1 DISP2 DISP3 DIXDC1 DKC1 DKK2 DLAT DLC1 DLEC1 DLEU1 DLEU7 DLG4 DLG5 DLGAP4 DLL1 DLL3 DLST DLX1 DLX2 DLX4 DLX6 DMAC2L DMAP1
DMC1 DMD DMGDH DMPK DMTF1 DMTN DMWD DMXL2 DNAAF1 DNAAF19 DNAAF3 DNAAF4 DNAAF5 DNAAF6 DNAAF8 DNAH1 DNAH10 DNAH10OS DNAH14 DNAH2 DNAH7 DNAI1 DNAI7 DNAJA1 DNAJA2
DNAJA3 DNAJB1 DNAJB11 DNAJB12 DNAJB13 DNAJB14 DNAJB2 DNAJB4 DNAJB5 DNAJB6 DNAJC1 DNAJC10 DNAJC11 DNAJC13 DNAJC16 DNAJC18 DNAJC19 DNAJC2 DNAJC24 DNAJC25 DNAJC25-GNG10 DNAJC27 DNAJC30 DNAJC4 DNAJC5
DNAJC6 DNAJC7 DNAJC8 DNAL4 DNASE1 DNASE1L1 DNASE2 DNLZ DNM1 DNM1L DNM2 DNMBP DNMT1 DNMT3A DNMT3B DNPEP DNPH1 DNTTIP1 DNTTIP2 DOC2A DOC2B DOCK10 DOCK11 DOCK2 DOCK3
DOCK4 DOCK6 DOCK7 DOCK8 DOHH DOK2 DOK3 DOK4 DOK6 DOLK DONSON DOP1A DOP1B DPAGT1 DPEP2 DPF1 DPF2 DPH3 DPH5 DPH7 DPP7 DPP8 DPP9 DPY19L2 DPY19L3
DPY19L4 DPY30 DPYD DPYSL2 DR1 DRAM1 DRAM2 DRAP1 DRC10 DRC12 DRC2 DRC3 DRC4 DRC7 DRG1 DRG2 DSC2 DSCC1 DSE DST DSTYK DTD1 DTD2 DTL DTNBP1
DTWD1 DTWD2 DTX3L DTX4 DTYMK DUS1L DUS2 DUSP1 DUSP10 DUSP11 DUSP12 DUSP16 DUSP2 DUSP22 DUSP23 DUSP28 DUSP3 DUSP4 DUSP5 DUSP6 DUSP7 DUSP8 DUSP9 DUT DUX4
DVL1 DVL2 DVL3 DXO DYM DYNC1H1 DYNC1I1 DYNC1LI2 DYNC2H1 DYNC2I2 DYNLL1 DYNLT1 DYNLT2 DYNLT2B DYRK1A DYRK2 DYRK3 DYRK4 DYSF DZIP1 DZIP1L DZIP3 E2F2 E2F3 E2F4
E2F6 E2F7 E2F8 E4F1 EAF1 EAPP EBAG9 EBF4 EBNA1BP2 EBP EBPL ECD ECE1 ECE2 ECHDC3 ECI1 ECI2 ECM1 ECPAS EDARADD EDC4 EDEM1 EDEM2 EDF1 EDN1
EEA1 EED EEF1A1 EEF1AKMT1 EEF1AKMT2 EEF1AKMT3 EEF1AKMT4 EEF1AKMT4-ECE2 EEF1B2 EEF1E1 EEF1E1-BLOC1S5 EEF1G EEF2 EEF2K EEFSEC EEIG1 EEIG2 EEPD1 EFCAB10 EFCAB11 EFCAB13 EFCAB14 EFCAB5 EFCAB7 EFEMP2
EFHB EFHC1 EFHD1 EFHD2 EFL1 EFNA1 EFNA3 EFNA5 EFNB2 EFR3A EFR3B EFTUD2 EGLN1 EGLN2 EGR1 EGR2 EGR3 EHBP1 EHBP1L1 EHD1 EHD3 EHHADH EHMT1 EHMT2 EI24
EID2B EIF1 EIF1AD EIF1AX EIF2A EIF2AK1 EIF2B1 EIF2B3 EIF2B5 EIF2D EIF2S3 EIF3A EIF3B EIF3F EIF3G EIF3J EIF3L EIF3M EIF4A1 EIF4A2 EIF4A3 EIF4B EIF4E2 EIF4EBP2 EIF4ENIF1
EIF4G1 EIF4G3 EIF4H EIF5 EIF5A2 EIF5B EIF6 ELAC1 ELANE ELAPOR1 ELAVL1 ELF1 ELF2 ELF3 ELF4 ELK3 ELK4 ELL ELL3 ELMO1 ELMOD2 ELMOD3 ELN ELOA ELOB
ELOC ELOVL1 ELOVL2 ELOVL3 ELOVL4 ELOVL5 ELOVL6 ELOVL7 ELP1 ELP2 ELP3 ELP5 ELSPBP1 EMB EMC1 EMC3 EMC6 EMC7 EMC8 EMC9 EMD EME1 EME2 EMID1 EML1
EML2 EML3 EML4 EML6 EMP1 EMP3 ENC1 ENDOD1 ENDOG ENG ENGASE ENHO ENKD1 ENO1 ENO3 ENOPH1 ENOSF1 ENOX2 ENPP3 ENTPD4 ENTPD5 ENTPD6 ENTPD7 ENTPD8 ENTR1
ENTREP3 EOGT EP300 EP400 EP400P1 EPAS1 EPB41 EPB41L2 EPB41L4B EPB41L5 EPC1 EPC2 EPCAM EPDR1 EPG5 EPHA1 EPHB1 EPHB2 EPHB3 EPHB4 EPHB6 EPHX1 EPHX2 EPM2A EPM2AIP1
EPN1 EPN2 EPO EPOR EPPK1 EPRS1 EPS15 EPS8 EPS8L2 ERAL1 ERAP2 ERBB2 ERBB3 ERBIN ERC1 ERCC1 ERCC2 ERCC3 ERCC4 ERCC5 ERCC6L2 ERF ERFE ERG28 ERGIC1
ERI1 ERI2 ERICH1 ERICH6 ERLEC1 ERLN ERMAP ERMARD ERMP1 ERN1 ERN2 ERRFI1 ERV3-1 ERVFRD-1 ERVK3-1 ESAM ESCO1 ESD ESF1 ESPN ESR2 ESRP2 ESRRA ESS2 ESYT1
ESYT2 ESYT3 ETAA1 ETF1 ETFA ETFB ETFDH ETFRF1 ETHE1 ETNK1 ETNK2 ETS1 ETS2 ETV1 ETV2 ETV3 ETV3L ETV4 ETV5 ETV6 EVA1B EVI2B EVI5L EVL EVPLL
EWSR1 EXD1 EXO1 EXOC1 EXOC2 EXOC3 EXOC3L1 EXOC3L4 EXOC5 EXOC6 EXOC7 EXOC8 EXOG EXOSC10 EXOSC3 EXOSC4 EXOSC6 EXOSC7 EXOSC8 EXOSC9 EXT1 EXT2 EXTL1 EXTL2 EXTL3
EYA1 EYA3 EYS EZH2 EZR F12 F13A1 F13B F2R F2RL1 F2RL3 F3 F5 F7 FA2H FAABTP FAAP100 FAAP20 FAAP24 FABP1 FABP5 FADS1 FADS2 FAF1 FAF2
FAH FAHD1 FAHD2A FAM107B FAM110A FAM110B FAM111A FAM114A2 FAM117B FAM120A FAM120AOS FAM120B FAM124A FAM133B FAM135A FAM13A FAM13B FAM149B1 FAM151B FAM161A FAM162A FAM167A FAM168A FAM168B FAM171A1
FAM171A2 FAM171B FAM177A1 FAM184A FAM187A FAM193A FAM193B FAM199X FAM20C FAM216A FAM217B FAM219B FAM220A FAM222A FAM222B FAM227B FAM228B FAM229B FAM241A FAM3A FAM3B FAM3C FAM43A FAM47E FAM50A
FAM53A FAM53B FAM53C FAM76A FAM76B FAM78A FAM78B FAM81A FAM86B1 FAM86C1P FAM89A FAM89B FAM8A1 FANCA FANCB FANCC FANCD2 FANCG FANCI FANCL FANK1 FAR1 FARP1 FARP2 FAS
FASN FASTK FASTKD1 FASTKD2 FASTKD3 FASTKD4 FASTKD5 FAT1 FAU FBF1 FBL FBLN1 FBN2 FBP1 FBRS FBRSL1 FBXL12 FBXL13 FBXL14 FBXL16 FBXL19 FBXL20 FBXL3 FBXL4 FBXL5
FBXL6 FBXL8 FBXL9P FBXO11 FBXO15 FBXO2 FBXO21 FBXO22 FBXO24 FBXO25 FBXO28 FBXO30 FBXO31 FBXO32 FBXO33 FBXO34 FBXO36 FBXO38 FBXO4 FBXO41 FBXO42 FBXO43 FBXO45 FBXO48 FBXO6
FBXO7 FBXW2 FBXW5 FBXW7 FBXW8 FBXW9 FCER1G FCGR1BP FCGR2A FCGRT FCHO1 FCHO2 FCHSD2 FCMR FCRL6 FCRLB FDPS FDX1 FDX2 FDXACB1 FDXR FECH FERMT3 FES FEV
FFAR2 FFAR3 FGA FGD2 FGD4 FGF11 FGF18 FGF5 FGF8 FGF9 FGFBP3 FGFR1 FGFR2 FGFR3 FGFR4 FGFRL1 FGG FGGY FGL1 FGR FHAD1 FHIP1A FHIP1B FHIP2A FHL2
FHL3 FHOD1 FIBCD1 FIBP FILIP1L FIRRM FIS1 FITM2 FJX1 FKBP10 FKBP14 FKBP15 FKBP1A FKBP1B FKBP2 FKBP4 FKBP5 FKBP8 FKBP9 FKBPL FKRP FKSG59 FKTN FLI1 FLII
FLNA FLOT1 FLOT2 FLT3 FLT3LG FLVCR1 FLVCR2 FLYWCH1 FMC1 FMNL1 FMNL2 FMNL3 FMO5 FMR1 FN1 FN3KRP FNBP1 FNBP1L FNBP4 FNDC11 FNDC3A FNDC3B FNIP1 FNIP2 FNTA
FOS FOSB FOSL1 FOSL2 FOXA1 FOXA2 FOXA3 FOXJ1 FOXJ2 FOXJ3 FOXK1 FOXK2 FOXM1 FOXN2 FOXN3 FOXN4 FOXO1 FOXO3 FOXO4 FOXO6 FOXP1 FOXP4 FOXRED2 FPGS FPGT
FPR1 FPR2 FRA10AC1 FRAT1 FRAT2 FRG1 FRMD3 FRMD6 FRMPD1 FRS2 FRS3 FSAF1 FSCN1 FSCN3 FSD1 FSD1L FSIP1 FSIP2 FST FSTL3 FTCD FTH1 FTL FTO FTSJ1
FTSJ3 FUBP1 FUBP3 FUOM FUS FUT4 FUT5 FUT7 FXN FXR1 FXYD2 FXYD5 FYB1 FYN FYRD1 FYTTD1 FZD1 FZD2 FZD3 FZD4 FZD5 FZD7 G2E3 G3BP1 G3BP2
G6PC1 G6PC3 G6PD GAA GAB1 GAB2 GAB3 GABARAP GABARAPL1 GABBR1 GABPA GABPB1 GABPB2 GABRE GAD1 GADD45A GADD45B GADD45G GADD45GIP1 GAK GALE GALK1 GALK2 GALNS GALNT1
GALNT10 GALNT11 GALNT17 GALNT2 GALNT3 GALNT4 GALNT7 GALT GAMT GAN GANC GAPDH GAPT GAPVD1 GAREM1 GARNL3 GARS1 GART GAS1 GAS2 GAS2L1 GAS7 GASK1A GATA2 GATA4
GATAD1 GATAD2A GATAD2B GATC GATD1 GBA1 GBA2 GBF1 GBGT1 GBP2 GBP5 GCAT GCC1 GCC2 GCFC2 GCGR GCHFR GCLC GCLM GCN1 GCNT2 GCSH GDE1 GDF15 GDF5
GDI1 GDI2 GDNF GDPD1 GDPD5 GDPGP1 GEMIN4 GEMIN5 GEMIN6 GEMIN7 GEMIN8 GEN1 GET1 GET4 GFER GFI1 GFI1B GFM1 GFOD1 GFOD2 GFPT1 GFUS GGA1 GGA2 GGA3
GGACT GGCX GGH GGNBP2 GGPS1 GGT5 GGT7 GHITM GHRHR GHRL GID4 GID8 GIGYF2 GIMAP1 GIMAP1-GIMAP5 GINM1 GINS1 GINS2 GINS3 GINS4 GIPC1 GIPC2 GIPR GIT1 GIT2
GJA3 GJB1 GJB2 GK GK5 GKAP1 GLA GLB1 GLB1L GLCCI1 GLCE GLE1 GLG1 GLI1 GLI4 GLIPR1 GLIPR1L1 GLIPR1L2 GLIS2 GLIS3 GLMN GLO1 GLOD4 GLRA1 GLRX2
GLRX3 GLS2 GLT8D1 GLT8D2 GLTP GLUL GLYCTK GLYR1 GM2A GMCL1 GMDS GMEB1 GMFB GMFG GMIP GMNN GMPPB GMPR GMPR2 GMPS GNA11 GNA13 GNA15 GNAI2 GNAI3
GNAL GNAQ GNAS GNAZ GNB1 GNB1L GNB2 GNB4 GNB5 GNG2 GNG5 GNGT2 GNL1 GNL2 GNL3 GNPAT GNPDA1 GNPDA2 GNPNAT1 GNPTAB GNPTG GNS GOLGA1 GOLGA3 GOLGA4

Transcription factor: SKI (SKI proto-oncogene)
